# LRIG1

Organism: Homo sapiens
Source: Harmonizome dataset Pathway Commons Protein-Protein Interactions
Set type: interacting protein
Association: protein-protein associations from low-throughput or high-throughput protein-protein interaction data
Measurement: association by data aggregation

leucine-rich repeats and immunoglobulin-like domains 1.  (NCBI Entrez Gene Database, 26018)

Genes (12):
CBL, EGF, EGFR, ERBB2, ERBB3, ERBB4, HGS, MET, NRG1, UBC, USP8, VCP

Link: http://www.ncbi.nlm.nih.gov/gene/26018
